interleukin-9 production (GO:0032638)
Mus musculus, miEAA, GO Annotations indirect mature

microRNAs (1):
- mmu-let-7b-5p
